Disease: Polyuria
Species: Homo sapiens
Database: DisGeNET, curated associations
UMLS: C0032617
Class: Sign or Symptom

Associated genes (5):
- AVP (arginine vasopressin): score 0.40; CTD; 1 papers
- LEP (leptin): score 0.31; CTD; 1 papers
- OXT (oxytocin/neurophysin I prepropeptide): score 0.30; CTD; 1 papers
- PRKCA (protein kinase C alpha): score 0.30; CTD; 1 papers
- PTGES (prostaglandin E synthase): score 0.30; CTD; 1 papers
